Intestinal edema
Homo sapiens, Human Phenotype Ontology gene annotations

Accumulation of cell free, noninflammatony fluid within the wall of the intestinal tract producing uniform thickening of the mucosal folds.

Identifier: HP:0005225
Synonyms: Intestinal oedema
Parent terms: is a Edema; is a Abnormal intestine morphology

Genes with this phenotype in their diseases (2):
- SERPING1 (serpin family G member 1): Hereditary angioedema type 1 (ORPHA:100050, very frequent); hereditary angioedema with C1Inh deficiency (OMIM:106100)
- F12 (coagulation factor XII): hereditary angioedema type 3 (OMIM:610618)
